guggulu extract
Homo sapiens, Harmonizome dataset CTD Gene-Chemical Interactions

Link: http://ctdbase.org/detail.go?type=chem&acc=C018562
Set type: chemical
Association: gene-chemical associations by manual literature curation
Measurement: association by literature curation

Genes (7):
DDIT3, LRP2, NOS2, NR1H4, NR1I2, PTGS2, RELA
